Relations of Homo sapiens ETV1 in curated interaction databases, through Pathway Commons

ETV1 interacts with ATR (BioGRID) [PMID 23284306]; CCL26 (IntAct) [PMID 33179750]; CCND3 (IntAct/BioGRID) [PMID 21988832]; COP1 (IntAct/DIP/BioGRID) [PMID 20062082, 21572435, 25117710, 26186194, 28514442, 33961781]; DET1 (IntAct/BioGRID) [PMID 26186194, 28514442, 33961781]; EP300 (BioGRID/HPRD) [PMID 12917345, 14747462]; ERG (HPRD) [PMID 9681824]; HNRNPL (BioGRID) [PMID 28611215]; IL23A (IntAct) [PMID 33179750]; IL36A (IntAct) [PMID 33179750]; JUN (BioGRID) [PMID 14550555]; KAT2B (BioGRID/HPRD) [PMID 12917345]; KCNA2 (HPRD) [PMID 12569367]; MAPK14 (BioGRID) [PMID 11551945]; MAPK3 (BioGRID) [PMID 11551945]; MAPK8 (BioGRID) [PMID 11551945]; MAPKAPK2 (BioGRID/HPRD) [PMID 11551945]; NCOA2 (BioGRID) [PMID 14747462]; NCOA3 (BIND/BioGRID) [PMID 14747462]; NFE2L2 (IntAct/BioGRID) [PMID 32911434]; NSMCE2 (BioGRID) [PMID 16055714]; PARP1 (IntAct) [PMID 21575865]; PRKACA (HPRD) [PMID 12569367]; PRKDC (IntAct) [PMID 21575865]; RPS27A (DIP) [PMID 21572435].
ETV1 interacts with RPS6KA1 (HPRD) [PMID 12213813]; RPS6KA5 (BioGRID/HPRD) [PMID 12569367]; SPI1 (BioGRID) [PMID 9681824]; STK40 (IntAct/BioGRID) [PMID 26186194, 28514442, 33961781]; TNFSF4 (IntAct) [PMID 33179750]; UBA52 (DIP) [PMID 21572435]; UBB (DIP) [PMID 21572435]; UBC (IntAct/DIP) [PMID 21572435]; UBE2I (BioGRID) [PMID 15561718]; XRCC5 (IntAct) [PMID 21575865]; XRCC6 (IntAct) [PMID 21575865].